Gene list: Oxoacid Metabolic Process (GO:0043436)
Species: Homo sapiens
Database: Enrichr library GO Biological Process 2026
Set type: genes annotated to a Gene Ontology biological process
Resource: http://www.geneontology.org/

Genes (20):
ABHD14B, BPNT1, ENPP1, GRHPR, MIF, MTARC1, MTARC2, PPA2, SULT1A1, SULT1A2, SULT1A3, SULT1B1, SULT1C3, SULT1C4, SULT1E1, SULT2A1, SULT2B1, THAP4, TPST1, TPST2
